Organism: Homo sapiens
Source: ENCORI (starBase), predicted sites supported by Argonaute CLIP-seq

Targets (2055):
ZNF800, FOXK2, EIF4EBP2, TNRC6C, MAN1C1, EIF2AK2, SIN3B, CPEB2, PLAGL2, CCDC14, HTD2, XPO6, NAA40, OTX1, POLR3G, BDKRB2, ATMIN, BIRC5, PRR14L, SLC16A9, SFXN2, RTL8A, CERS6, DDX56, CDV3,
KIF3B, CCNJ, KPNA3, MYBL1, GINS1, ATXN1, DHDDS, LIN7B, CMTM4, PDIA6, SPATA7, VGLL3, CROT, RB1, CEP120, LDLRAP1, ZNF284, FAM117A, ZNF627, SPRYD3, GINS4, CMPK1, PTGFRN, YTHDF3, TMTC2,
PAFAH1B1, IP6K1, SLC2A4, SIRPA, IPO9, NFIA, TNFSF10, DTWD2, ATF7, ICMT, TACC1, VPS13C, CD99L2, PPIG, RASSF2, RBL2, VLDLR, MID1, ERBB3, METAP1, ZNHIT6, KCNJ8, GABARAP, ATP2B4, MAK16,
TOPBP1, NCOA3, BEND4, EREG, PLPP3, GNAI1, GPBP1, RIC8A, NSD2, ZNF236, TMEM50B, STK40, PRKACB, ZNF367, POLE3, TBC1D2, TMEM170B, TNFSF11, MMD, GPR176, RUFY2, USP31, PFN2, MBNL2, PRPF4,
MED13L, TSG101, C18orf32, FAM219B, EXOC8, USP16, SYAP1, CCDC71L, PIAS2, ATG12, LAPTM4A, PTPN4, ZBTB38, MEF2A, NPM1, MAP3K5, ADGRL2, COX7A2L, CDK2, PSMB2, FAM13B, IRF8, ZNF746, TXNDC9, REV3L,
IKBIP, GDAP1, KLHL21, RBBP9, RAB11FIP1, MRPL17, MIER2, RPS6KA5, EIF1AD, S1PR1, RNF169, SRPK1, MTMR4, PTPDC1, METTL4, RAB8B, SEMA4B, CXCL8, MAP3K2, TNPO1, ACBD3, OTUD1, NAGPA, FAM168A, SPARCL1,
NR2F2, TMEM200C, TSPAN9, ARFGEF3, SPRY4, NEDD4L, SMAD5, ZNF148, RSRC2, MRTFB, DDHD1, SPTBN1, ST3GAL1, GPR12, ARID5B, MAPK9, NT5E, PNKD, ROCK2, PRRT3, BICD2, SAP30BP, PKD2, IER3IP1, CFLAR,
INO80D, CYB5R5, NNAT, RCAN1, PBRM1, CIP2A, EFR3A, CRYAB, AGO1, FAM13A, UNC93B1, ZNF791, ZNF724, COX10, LIN52, MBD5, ARNT2, BCL6, DPYSL2, ARL13B, MFSD8, HNRNPUL2-BSCL2, HIPK1, HYCC2, ZNF532,
PIK3R1, APCDD1, MINK1, SIK1, TAOK1, SNX17, GOLGA7, LEFTY1, SFT2D1, UQCC6, ADCY6, SH3BGRL2, PALM2AKAP2, RBFOX1, SLTM, ITPRIPL2, METTL9, MGAT4A, LEFTY2, ZXDA, PHC3, SLC29A2, EDA2R, MED14, SLC7A2,
MYB, PHTF2, IRF2, ATG2A, CAPRIN2, BCL11B, SCN1A, TTC9, RAI14, INPP5F, TVP23B, F3, TMEM121B, GAB1, DNASE2, DGKE, STK17B, FRMD6, ALKBH5, RBM12B, PSIP1, POLE4, FJX1, GID8, ARF3,
PNPLA3, SAMTOR, PSMA4, ZFX, FAM199X, UNK, RNF150, EXOC4, APMAP, RUNX1, DDX20, FGD4, ATXN3, ELOVL6, FAM168B, MMP14, ACBD5, RBBP7, IRGQ, SLC6A11, CCSAP, CTDSP2, PEAK1, CSRNP3, SMCR8,
ELAVL2, RPL17-C18orf32, RBSN, IRF9, C5orf24, TOB2, GIMAP8, CPNE1, ZNF260, TET2, TRPS1, REPIN1, FOXQ1, GATAD2B, DORIP1, SKI, HEY2, FOXO3, WDR26, UBE3C, YWHAQ, POGLUT3, UBE2I, GDF11, BRWD1,
ARL8B, PIP4P1, AHR, TIMM17A, THAP2, KLHDC10, UBE2W, BNC2, RAB35, ASH1L, ATE1, FOXJ2, ELOA, ZNF385A, HAUS8, KIF11, NECTIN1, TADA2B, AP3B1, ITFG1, KIF13A, STARD4, ATXN1L, PFKFB3, DDX3Y,
ADAM9, TTPAL, USP53, GBF1, CDC23, SPART, RAB11FIP5, TBC1D17, ZBTB6, CAPRIN1, SAMD12, GTPBP4, FBXO31, ABHD10, MAPK7, MAP7, KLHL28, RAB3B, EIF4B, ENTPD5, MAN1A1, RTL6, PPP2R3A, DAB2, CRIM1,
SMYD2, PSD3, CD44, MAB21L1, EPHA4, COMMD6, TMEM100, SLC45A4, ZBTB18, RRM2, TOLLIP, ITGB8, JPT1, NDUFAF3, CUL1, NKIRAS1, SLC35E1, PCDH11Y, OCRL, NR4A2, HECA, MCM7, ATG16L1, MAP3K7, OGA,
TMEM168, HSD17B7, WASF3, TMEM87B, PIGA, GAN, SLC30A7, EMC8, EXPH5, SLC16A6, APH1A, IGF2BP1, TET3, LUZP2, FBXO45, CNOT12, GOLGB1, SMG1, PSD, DUSP3, TCAIM, ZCCHC24, RO60, FZD4, ERO1B,
AEN, MALT1, GAS1, NRP2, FAM3A, PTP4A1, WDR20, ASAP1, PTEN, VCPKMT, MBNL1, RAB8A, ITPKB, HK1, GNB5, CD164, MYT1L, ADORA2B, UBAP2L, PBX3, POPDC2, MLLT1, RGMB, PAWR, TRIB1,
ST3GAL2, DUSP22, DPP8, UNC5D, CDK2AP2, ZBTB41, CEBPZOS, ARHGAP1, GATAD1, RAB10, CEP97, ARMC8, DCP2, BHLHE41, CXCL6, ZNF383, NFATC2IP, RHOC, ITGA2, MTMR3, SFXN5, SP1, LDLRAD3, USP22, COX20,
PTP4A2, FRMPD4, ZFP91, CD46, IRF1, ZSCAN29, CDC40, TBC1D9, GOPC, CAPN7, JUNB, RFX3, LCOR, GPAM, HMBOX1, POFUT1, MVK, DYNC1LI2, CIB2, KDM5B, SLC25A39, BFAR, AL603832.3, SNX11, DDOST,
SGMS1, SLC25A44, NECAP1, PCDH10, PARD6B, MEX3B, PROSER3, SOS1, SH2D3C, ANKFY1, CMTM6, FZD6, NEO1, MFAP5, FAM8A1, BTN3A1, SET, VPS35, CAPNS1, MKRN1, AP5S1, CCP110, PPP3CA, NPTX1, NAA50,
HEATR5A, NABP1, ZFYVE21, SLC36A1, OXSR1, SCML2, LAMC1, NAV2, OTUD7B, SMOC2, CDH13, COG5, SAMD8, EMC1, STK38, PCYOX1L, SRSF2, NCOA7, PDRG1, CCDC47, ALDH5A1, SPTY2D1, EIF3M, FAM120A, MFAP3L,
LAMP2, E2F3, MAT2B, ATP2B1, GCC2, BAZ2A, SVIL, FAM107B, TMX3, XPNPEP3, BAG5, SHMT2, ABCA1, SH2B3, GPR156, NNT, BTBD7, GNL3L, RND3, WEE1, SBNO1, MYO19, PGM5, UQCRC1, MYO18A,
C3orf52, MTCL2, CDC37L1, NEDD4, DNAJA2, ARID4B, STK35, OSR2, ACADSB, PTCH1, CCDC25, ESRP1, ZNF217, PKNOX1, DDX6, ORAI1, AL451062.2, INTS14, RGL1, TGFB1I1, ZNF18, SLC60A2, DIDO1, SMAD7, ZHX2,
ZDHHC1, NPC2, POLQ, TMEM43, VHL, NKX3-1, ARMC5, REEP5, THAP1, HYCC1, GNB4, LGALSL, FBXO11, ANKRD29, ZNF622, FBH1, NPTXR, TOMM70, GID4, SYT1, HSPA13, MED9, NXF1, CHST3, ATP6V0E1,
OTULIN, IRF2BP2, TUBB4B, TNRC6B, RBAK, DMRTA2, BUD23, PGM2L1, CUL3, CARNMT1, TIPARP, GOLGA1, CASP8, SHOC2, SEMA7A, MECP2, GHITM, LRP6, AL162417.1, GALK2, CASP7, ASF1A, PCMTD1, TBL1X, MOSMO,
NCKAP5, DICER1, FEM1B, ZNRF3, DNAJC27, DCAF8, SGTB, PRXL2A, LAMTOR5, RAB22A, ZKSCAN1, SYNJ2BP, PPARA, CREB3L2, TBCEL, SKIDA1, KLHL15, PPP2R2A, ABCG1, POGZ, RNH1, SLC7A11, PIGK, BACH1, CD109,
UBN1, AC099811.2, MIER3, EID2B, MIGA1, MRI1, STX6, GOLGA3, IGHMBP2, FAABTP, BAHD1, NCR3LG1, HOOK3, SFT2D2, LPCAT2, MOB1B, AKTIP, TLCD4, INTS6, OXR1, CAMK2D, LIMK1, ZRANB1, WASF2, ZNF230,
WDFY2, CABLES1, AC120057.2, MAML2, ITPRID2, ZNF512B, FMR1, AL031708.1, PHF14, IQSEC1, GPR157, LATS2, WDFY3, DYNLT1, WDR33, SMARCC2, DEK, ASB6, SLC4A7, KIAA1671, CLCC1, FITM2, DSP, BBIP1, TLL1,
MKLN1, TAX1BP1, PDK3, POLD3, NPAS2, VRK1, HMGB3, SSX2IP, KCTD20, RGP1, KDM6B, AAK1, OSTM1, GLUD1, SLC22A5, ETF1, LNPEP, CCDC93, ARL4A, AP1G1, CELF2, NIN, ZC3H14, ZNF202, UBN2,
SEC23A, KIF23, CALCOCO2, CCNG2, SLC25A36, AL445685.3, PHLDB2, WDR37, RICTOR, SERINC1, CHD2, ACD, SESN2, EFHD2, DYRK2, BCL2L11, HIPK2, IRX4, MSTO1, CLSTN1, VEZT, COQ7, RAB12, KLHL2, MGA,
STAG1, SWI5, PTDSS1, HMGN3, DKK1, PAK2, SLK, PRNP, SIRT3, AC073612.1, ASAP2, RC3H2, SACS, RBM47, ATAD2, TNRC18, FHIP2A, MYO5C, EPC2, ZNF12, APPL1, NUP205, SOCS6, BTG1, RAB5C,
SNTB2, PHLPP2, FKBP14, DNAJB9, LYPD6, SLC33A1, RRP1B, SDC2, EZH2, SHCBP1, MYLK, BTBD10, GATC, MAPKAPK2, UCHL1, FAM222B, KLHL12, KCTD10, LCORL, EPHB4, ABHD3, DMXL1, SOD2, ZBTB4, PDIK1L,
RACGAP1, SLC6A8, PRRG4, SEMA6D, SEC16A, ATG2B, FNIP1, ZMYM2, U2SURP, GABPB1, GPR137B, GOSR1, UBE2K, UNKL, CMTR2, CD320, RPRD1B, MRE11, ACTL6A, PALM, BNIP3L, PDCD4, PARP1, MAP3K20, MYCBP2,
WDR82, TRERF1, ACVRL1, ADD1, ZNF680, GLYR1, PKD1, CCS, PXK, FXR1, SEC23IP, UGT8, ITGA11, SC5D, RETREG3, ARHGAP12, ARHGAP31, ZBTB37, MON2, XRRA1, FASTK, RASL11B, BLCAP, SMAD9, ALDH1A3,
SLF2, MCL1, RBL1, PCDHAC1, LPXN, RSBN1L, ETV1, METTL3, DCUN1D3, GIPC2, CACNA2D1, RORB, ABHD12, HEG1, MSANTD4, TSC1, WDTC1, NHLRC3, ANKRD13C, MINDY2, TXLNA, ARHGEF17, PTPRT, TNRC6A, IFNLR1,
TMEM138, YOD1, SCARA5, TBC1D2B, ELK4, FBXO21, EHD3, RIT1, NBEA, LRPPRC, MSMO1, POC1B-GALNT4, CYBRD1, NFYA, KIRREL1, GNPDA2, IPO7, GCNT4, ZNF180, PPP6R3, LONP2, SLC46A3, IPO8, MKRN3, FBXO28,
HACD3, GALNT4, COL2A1, ARL6IP1, TXNDC12, TMT1A, AC132217.2, HELLS, NREP, NLGN2, MAP3K9, DLG5, MAP4, EFNB1, ADGRA2, CHERP, FNBP1L, TSEN2, ADIPOR2, GIMAP5, PRKAR1A, CARD8, GEN1, RAB23, LTBP2,
BTG3, ZBTB5, PANK3, FEZ2, RPL27A, CALD1, YIPF4, ZNF320, SUDS3, PSME4, PIKFYVE, AP001273.2, AP5B1, SYK, MCAM, ZXDB, ATP6V0A2, XRCC6, TES, CHMP3, KIF1B, BROX, MASTL, ANKRD9, ZNF473,
PPFIA1, RORA, IGF1R, BMAL2, DNM1L, ABRAXAS2, MYL12B, ZBTB47, GIGYF2, DAD1, RPP14, YME1L1, NTN4, ZBTB33, UBXN2A, GIGYF1, SOX4, PTPN3, ERCC6, AQP1, RNF6, FAF2, TLCD3A, THEM4, TNFRSF19,
CEP164, B4GALT3, FBXL3, SEMA3C, VAMP3, TASOR, QDPR, TMEM64, CEP57, TMEM47, STX3, CREBRF, SLC67A2, RNMT, STOM, CSTB, SYT16, USF1, SON, RUBCN, TENT5C, ANKMY2, FURIN, FRYL, GPR107,
AKIRIN1, PHF2, PDPR, TBX3, METTL14, SYNE2, LUZP1, CTDSPL, ZNF805, TAGAP, ARHGAP35, MMP3, ZBTB43, PUDP, ATM, BAZ1B, SLC22A23, SAMD9L, CEP170B, PRKAA1, ZFPM2, AVL9, SLAIN1, CREBZF, LGR4,
ZBTB34, CALM1, BCOR, LDLR, DENND2C, NAGK, SLC46A1, JRK, SUCO, UBE2J1, SDC1, FILIP1L, ZNF827, DDX3X, ZFYVE26, TET1, TRIM71, ZC3H11A, ATP13A3, CAND1, DEDD, ASB1, STX12, MCM3, USP12,
ZNF626, UHMK1, DCBLD2, CEP170, ENPP4, ZBTB20, ZNF714, ACADVL, STXBP1, MAL2, DCLRE1B, ATG101, TEAD1, PPM1L, SLC35F5, AKAP11, CRY2, KLHL20, ARFGEF2, SRXN1, UBA52, GUCD1, TSC22D2, RAB11A, OLIG1,
BCL2L2, EMSY, MRPS16, C1QTNF6, PXDN, ARHGAP18, KLF10, RCAN3, HSD17B11, CYB5B, SPTLC2, USF2, PTAR1, CSF1, MYO9A, TIGAR, HPGD, TNFRSF11B, UBTD2, UHRF1, SETD5, NF2, PECAM1, SOX12, GRAMD1A,
TMEM167A, TMEM25, CMTM3, PTPRD, GPR137C, MAPRE3, REEP3, ARL1, VDR, COL4A2, TMEM109, ECT2, HABP4, ARIH1, CDCA8, PBK, RAD23B, KDM1B, RPN1, HAUS5, NUDT11, CALU, ARHGAP5, KIF14, KMT2A,
UBE2F-SCLY, LTAP1, GMFB, HP1BP3, RNF145, SNRK, PI4K2A, SLC40A1, FAM169A, CETN3, SATB2, TLE4, CYREN, MED17, THBS1, TRAPPC10, ACTR1B, MTPAP, DENND10, H2BC3, NUP43, FOXF2, TCF4, C9orf40, SELENOI,
AHCTF1, SNX8, ZFP36L2, DHX40, BRF1, SLC2A3, PDGFRA, TNFRSF10B, AZGP1, PKN2, KMT2B, PHF1, DCUN1D4, TRIM37, ZNF697, PALS1, KIT, EZH1, MLLT6, KMT2C, PRKCB, MLXIP, SLC17A5, RABEP1, STC1,
SLC5A3, CRKL, CDC42EP3, CCDC3, MSL1, PIGM, LHFPL2, SNX12, RAB11FIP4, PEX5L, CCND1, ITGA4, KCNB1, RLIM, SRPRB, TRIM6, GBP3, DSTYK, NXPE3, POLR3H, EPDR1, PAN3, VDAC1, EGFR, SENP1,
GOLM1, TMEM127, CLIC4, HNRNPUL1, IRAK2, GRK3, PPP1R15B, REV1, PAFAH1B2, TRIR, PAPOLA, VPS50, PGP, URI1, PRPF40A, VEGFA, GRHL2, ALCAM, CDC50A, PXYLP1, LRRC57, DEF8, PTPRG, ITPR1, PAX6,
AIMP2, RAPGEF2, R3HDM1, EHD4, NFAT5, CARHSP1, DUSP2, CAPN15, MYCN, TNFAIP1, PPP3R1, ZBED6, ATL3, OTUD4, MRPS25, STC2, NRBP1, PRKAR2B, ADPRHL1, INO80, SOX5, FBXL5, NBL1, ZBTB7A, ZKSCAN8,
FRS2, AL121758.1, MBNL3, TSKU, ARMH3, SMOC1, PHF6, DCTN4, TBC1D20, SUZ12, MAP4K4, ATP8B1, LARP1B, ERBIN, RPA2, AKAP5, SRSF7, GPR158, JAK1, AC093884.1, MAPRE1, PLAG1, WDR1, SLC17A7, SGSM2,
NUAK1, CTSA, UBR5, MYNN, UBXN7, AP1S3, NTM, URGCP, DFFA, GLUL, PRKAB2, IFNAR1, ZNF597, MDFIC, SKA2, M6PR, ZNF484, RHOF, PHACTR4, HIVEP2, HPS5, PIK3C2A, KIAA1191, LIMD1, DUS4L-BCAP29,
IMPDH1, HAPSTR1, DIS3, ARPP19, GRIN2A, ACTR10, MAP3K1, PPP1R12B, AGFG2, AGO4, GIMAP1-GIMAP5, CEP55, ANKRD52, TUSC3, CELSR2, MXD1, MTERF4, RRN3, AMOTL1, ABLIM1, SCAMP5, TRAPPC4, CELF1, ELK3, TNFSF4,
EEF2K, TCEAL1, TLR7, YWHAZ, SLC35D1, RCCD1, TPRG1L, MED12L, ZSWIM4, ATF5, TBL1XR1, TCIM, HECTD2, PRSS23, FMNL3, COA5, PANK2, INTS6L, TRIP11, H1-0, TIMP2, CHD9, CUX2, XPR1, TFAP4,
SLC7A1, MCC, RASGEF1A, ITGB3, ZNF326, CLIP4, MOSPD2, PDZD11, DNAJC9, DAZAP2, NR3C1, CADM2, USP46, KLF3, DERL2, GDNF, GLTP, S100A4, TTYH3, CEMIP, KIF3C, STMP1, NR4A3, PLXNA1, PALLD,
TIMP3, CD69, USP30, ASF1B, TMEM9, CRYBG3, MRPL18, TMEM50A, CRCP, IQGAP1, CX3CL1, GMEB1, GK5, RGS4, MEGF9, TMEM9B, KMT5B, F2R, HSPA8, TOM1L1, ZNFX1, FOXJ3, ARHGAP29, CNOT4, PRRX1,
RDX, GCNT3, SRGAP1, TEX2, FAM120C, SYBU, CMKLR1, RNASEL, PDS5A, RTN2, TUFM, ACVR2B, MTF1, CREB1, FOXP1, VCP, CAMTA1, ZEB2, ZNF417, AC067968.1, LAMP3, FEM1C, TM2D2, FKTN, ZNF250,
GOLM2, RAN, LRPAP1, FICD, E2F2, GLO1, PDPN, ZNF717, TTLL11, BEND7, GUCY1A1, ZDHHC9, ZNF606, TMOD3, PGRMC1, BTBD1, MKNK2, EIF5A2, EMG1, TP53INP1, AL135905.2, BRMS1L, JAKMIP1, LARP4, MEX3D,
TMPPE, CTSS, ANO6, FHIP2B, CSNK1A1, SPARC, VMA12, SPOPL, AKAP9, HIPK3, RPS6KA2, MTPN, TLNRD1, ANKRD17, CCND2, ZDHHC17, KMT2E, XRN1, PCDH11X, SERP1, CHRM2, AP2B1, XRCC2, MNT, PRRG1,
NCEH1, CAMTA2, FAM177A1, ANKRD54, E2F1, BMPR2, SRRT, RSF1, ANGEL2, GPATCH8, HSPA4L, CDKN2AIP, TRAM2, HBP1, MRPL19, TRAPPC14, ERGIC1, PHYHIPL, AGFG1, MARCHF5, GADD45B, AKR7A2, SLC2A4RG, ZNF264, TOPORS,
TSC22D1, TIGD5, GRHL1, RAPGEF5, TMEM123, KLHL42, IGF2, CITED2, UBR3, TGOLN2, PLCB1, ITCH, LNX2, SS18L1, MIGA2, CDKN2B, NIPA1, ESR1, SNX9, SYT13, RRAGD, PAM, SCP2, APPBP2, HMGA2,
SRSF12, G3BP1, EGLN3, FBLN1, RASAL2, ZNF275, SUSD6, RNF149, TANC1, POLK, TTL, PPP1R16B, NAA30, PREX1, FNDC3A, PDCD2, DLG3, PON2, PLXNA2, CDKN1A, GLE1, SLC39A6, F2RL1, CNTN1, JOSD1,
AKT1, CSRNP1, SLC41A1, RETREG2, ARL4C, FAM110C, REST, TRIM8, ERP29, TMEM181, MTDH, RSRP1, NCAPD2, DUT, MXI1, CYP26B1, MAP3K12, TMEM183A, SSU72, IPCEF1, SOWAHC, CBFB, PKMYT1, ERCC4, FMNL2,
P2RX4, PEAR1, MRPL24, SGK3, GP2, WFS1, SH3PXD2A, MYH10, PPP1R26, SETD7, XPO7, CDS1, PPP4R1, EDEM1, GLCE, RELL1, ARFGAP2, SUN1, ZNF721, MAPK8, BACE1, ARPP21, SAR1B, APP, PDGFB,
SRCIN1, GAK, EPAS1, HOXB3, USP6NL, TNFRSF10D, CHRM3, ARHGEF18, SLC50A1, NHSL3, ACSL4, ADAM19, CDC25A, CANX, ADCY2, CASP2, QKI, NBEAL2, CHIC1, GABRA1, PLEKHA3, ENDOD1, BECN1, GALNT17, LETMD1,
TNFRSF21, KPNA2, MBOAT2, THSD4, PDCD6-AHRR, CNNM3, CR2, ATP6V1D, NICN1, STAT3, IQSEC2, PTPN9, JCAD, BTF3L4, IGF2R, NDEL1, YES1, BAMBI, NCOA1, LUC7L2, SOCS5, GNPTAB, MAP1B, CPOX, SOX11,
ZFHX4, BMP6, LRATD2, SUGP2, RASD1, RBBP6, COMMD7, CYB5R3, MED28, GNG12, CAMSAP2, SIKE1, AZIN1, FGFR1, CEMIP2, GIT2, MYO1C, ARHGAP42, OLFML2A, MMP2, MAT2A, PURB, STX17, RPL13A, CSGALNACT1,
STK11, SAMD10, LIF, PLSCR4, CAV1, INHBE, HNRNPUL2, CCSER2, KHK, FBXW11, MAP3K14, TUBB4A, RORC, TFAP2C, RABGAP1, COPS8, UBQLN4, LRIG1, COX7B, KEAP1, TMED10, AC104452.1, PPP1R9B, NAB1, PANX1,
SSH2, CRAMP1, EIF4G2, UBE2B, FYCO1, PPP4R2, CSDE1, C6orf62, CENPQ, PPP1R3B, ADARB1, PPP4R3B, MTUS1, RAD18, RBM25, FOXRED2, LCLAT1, USP3, MYSM1, LASP1, KDM2A, SECISBP2L, KIAA0513, SRSF6, SRSF8,
CRK, NUP58, CDCA7L, CAMK2N2, SRFBP1, KPNA1, LIMA1, G3BP2, ABHD2, ZNF2, TRIM22, E2F7, AKAP1, IL1RAP, LMAN1, DENND5B, SFMBT1, CAAP1, ALDH1L2, LARP4B, EEIG2, MPZL1, ARHGAP24, EFCAB14, DDX5,
MARCHF8, MPZL2, UBC, ZC3H12C, ZNF711, MORF4L1, HOXD8, DTX3L, ADIPOR1, MARCHF7, BNIP2, MIDN, AHRR, CEP350, EZR, NR1D2, NFIB, CENPN, MME, CEP192, CHML, SLC38A1, KBTBD2, MIMS1, ZNF134,
MDM4, MFN2, RALGDS, MAML1, GJA1, EPS8, PHACTR2, TMCC1, ILF3, NETO2, VASP, GPR180, PPP1R21, ZNF280B, CAPZA1, RDH11, PGAP6, TMEM267, EEIG1, ZNF543, SYNJ2, TGFBR2, IFIT5, RNF141, TNKS2,
WAC, PFKP, STK4, FZD3, SLC24A3, PIGS, RAP2C, TRIOBP, VPS13A, CNOT6L, CCDC6, ANKRD50, SH3GLB1, TSPYL2, CREB5, TBC1D13, DCUN1D1, CHURC1, SLC7A5, ZFYVE9, SMNDC1, TXNIP, RNF128, CSNK1G1, RSBN1,
STYX, LSM14B, CDK6, GALNT3, IPO5, MLLT10, ABI2, ZNF704, AHNAK, FOXA1, ZNF239, SNX16, NCAPG2, SNX25, ATRN, SCLY, KIF16B, RPL37, SLC25A12, SHANK2, DDI2, SEPTIN9, SNX5, NPAT, RNF38,
SLC10A7, MTHFR, CLUH, CHAF1A, LYSMD3, ULK1, ZMYND11, CNIH1, CDC42BPB, PHF23, SLAIN2, TMEM131L, EPHA7, HIF1A, DNAJC5, PURA, CAMK2N1, MCCC2, N4BP1, AP1S2, BCCIP, DCAF7, LPGAT1, QSER1, GNS,
CNOT6, TERF2IP, TPPP, ADRB1, CLOCK, DDIAS, DST, MAPK1, SNPH, NPHP3, LTV1, ANKIB1, RPRD2, HIF1AN, RUNDC1, ZNF696, KIF1A, ENPP5, ABCE1, EPHA2, PDE4D, LRRC58, SHTN1, MBD2, CNOT9,
BSCL2, KBTBD6, CACUL1, TMF1, KATNAL1, USP28, ADAR, RSL1D1, EIF2S1, SCAMP2, PDLIM5, ZNF587, ZNF443, HIP1R, TVP23C, TAOK2, ALPP, FNDC3B, OGT, C2CD2, FRMD4A, CCDC137, MIOS, QNG1, ANK2,
UGCG, RAB5B, CFL2, ST13, ARK2N, MATCAP2, TMBIM6, GUCY1A2, SERPINE1, C5, RPS6KA3, MPDU1, FCHO2, HELZ2, RSPRY1, WIPF2, ATP6V1C1, CIPC, NR2C2, POGLUT1, LAMP1, CNOT7, FANCM, PKIA, CLCN6,
MAML3, FBXO10, MRPL43, CRTC2, ZNF468, GFAP, FAM3C, TLCD5, RAB31, IFNAR2, NIBAN1, ARHGEF3, CHRNA2, SACM1L, SLC30A10, TRIP10, SMIM12, POU2F1, STARD7, DENND11, PPP6C, SYDE1, ETNK1, AREL1, DGCR8,
AMPD2, GATD1, USF3, JPT2, FBXL18, NUP62, ZFHX3, NOL7, ZNF317, CTSB, RTN1, NUFIP2, UEVLD, MAP3K3, CPD, SOBP, GINM1, ST8SIA2, TCF7L1, SPATA2, KLHL24, SERTAD2, UBE2Q2, MAPK6, ZNF799,
TMEM245, SQSTM1, PTK2, C6orf120, YTHDF2, GAS7, KLF11, IKZF2, LIN7C, DYNLT3, SNIP1, KIF5A, GSE1, GMCL1, PGAP1, ABL2, BCL7A, CBX1, ATP11B, MFF, SMAD6, SASH1, PPP6R2, ORMDL3, HADHB,
H2AZ2, RELA, SH3BP5, SPRED2, PIP4K2A, USP32, KAT6A, CBX7, CUX1, PTPA, FKBP9, CIT, ATP1B3, SEPTIN2, INHBB, NR2C1, IGDCC3, TUSC2, ARID4A, VANGL1, PRR15, LARP1, LIPT1, SEC22C, KDM4A,
SRPX, AEBP2, BARX2, SPATS2, TWF1

microRNA: hsa-miR-520d-3p
